Organism: Homo sapiens
Source: Harmonizome dataset GeneRIF Biological Term Annotations
Set type: biological term
Association: gene-biological term associations from literature-supported statements describing functions of genes
Measurement: association by literature curation

Genes (375):
ABCA1, ABCB1, ABCB11, ABCC11, ABCC3, ABCC6, ABCG2, ABO, ACADM, ACE, ACE2, ACTN3, ADAMTS18, ADH1B, ADIPOQ, ADORA2A, ADRA2C, ADRB1, ADRB2, ADRB3, ADTRP, AFF2, AFP, AGT, AGTR1,
AHR, AMELX, AMELY, ANK1, APEX1, APOA1, APOA5, APOB, APOC1, APOE, AQP1, AR, ARMS2, ARRB2, ASL, ATM, ATP13A2, ATXN2, AXIN2, BANK1, BDNF, BMP6, BRCA1, BRCA2, C3,
CALHM1, CAPN10, CBR3, CCL2, CCL5, CCR2, CCR5, CD14, CD28, CD36, CDSN, CES1P1, CETP, CFB, CFH, CFTR, CGB3, CHEK2, CHGA, CHI3L1, CHRNA4, CILP2, CLCNKB, CLN5, CNGB1,
COL6A4P1, COMT, CRP, CTLA4, CXCL10, CXCL12, CXCL8, CXCR4, CYP17A1, CYP19A1, CYP1A1, CYP1A2, CYP1B1, CYP21A2, CYP2A6, CYP2B6, CYP2C19, CYP2C8, CYP2C9, CYP2D6, CYP3A4, CYP3A5, CYP3A7, CYP7B1, DCC,
DCK, DNASE1, DNASE1L1, DNASE1L2, DNASE2, DNMT3B, DPY19L2, DRD1, DRD4, EGF, EGFR, EIF2AK4, EIF4G1, ELN, ENPP1, EPHA2, ERBB2, ERCC1, ERCC2, ESR1, F2, F2R, F5, F8, FAAH,
FABP2, FADS1, FADS2, FANCA, FANCG, FCGR2A, FCGR2B, FCRL3, FEV, FGFR2, FGFR3, FKTN, FLG, FMO3, FMR1, FOXE1, FOXO3, FSHR, FST, FTO, FUS, G6PC2, G6PD, GABRA4, GABRB1,
GALNT2, GBA1, GCK, GCKR, GDF10, GDF5, GH1, GJA3, GJB1, GJB2, GLO1, GLRA1, GNAL, GSTM1, GSTP1, GSTT1, HBB, HFE, HHEX, HLA-A, HLA-B, HLA-DPA1, HLA-DPB1, HLA-DQA1, HLA-DQB1,
HLA-DRB1, HLA-E, HLA-G, HNF4A, HOXA1, HSPA1A, HSPA1B, ICAM1, ICOS, IFNL3, IGF1, IGF2, IGFALS, IGFBP3, IGHE, IL10, IL18, IL1B, IL1RN, IL2, IL23R, IL4, IL6, IMPDH1, IMPDH2,
IRF2, IRF5, IRF6, IRF7, IRS1, IRS2, ITGAM, JAG1, KCNJ8, KCNQ1, KIF21A, KIR2DL5A, KLK2, KLK3, KRT18, KRT8, L2HGDH, LAMB1, LCT, LEP, LHB, LILRB1, LIPC, LPA, LPL,
LRRK2, MAOA, MBL2, MC2R, MC4R, MDM2, MEFV, MFSD2A, MIA3, MICA, MIR143, MIR145, MMP1, MMP3, MMP9, MT-ND6, MTHFR, MTNR1B, MTRR, MUTYH, MYC, MYLIP, NAT2, NCAN, NCOA1,
NEWENTRY, NKX2-3, NOD2, NOS3, NPHS2, NQO1, NR0B1, NR1I2, NR3C1, NRG1, OGG1, OPA1, OPRM1, P2RY12, PAH, PAPPA, PARK16, PARK7, PARP1, PAX6, PBX4, PCSK9, PDCD1, PEAR1, PEPD,
PGR, PHACTR1, PLA2G7, PNPLA3, POLG, PON1, POR, PORCN, PPARG, PRNP, PRRT2, PSMB9, PTPN22, PYGM, RAB27A, RAB5B, RAD51, RAET1E, RAET1L, REN, RET, RGS2, RNASE1, RP1, SBDS,
SCARB1, SDC3, SERPINA1, SERPINE1, SFTPA1, SFTPA2, SIGMAR1, SLC11A1, SLC12A3, SLC12A6, SLC22A4, SLC22A5, SLC26A3, SLC29A3, SLC44A2, SLC6A4, SLCO1B1, SLCO2B1, SNCA, SOCS3, SOD1, SOD2, SORCS1, SPINK5, SPP1,
SQSTM1, SRD5A2, ST3GAL4, STAT4, SULT1A1, SULT1A2, SUMF1, SUOX, TAP1, TAP2, TCF7L2, TFR2, TGFBR3, THAP1, THBS1, TIMP3, TLR2, TLR4, TMEM70, TNF, TNFAIP3, TNFRSF1B, TOR1A, TP53, TPH1,
TPH2, TPO, TRIT1, TRPV1, TTN, TTR, TYK2, TYMS, UGT1A4, UGT2B7, ULBP3, VDR, VEGFA, VKORC1, VWF, WAS, WNK4, XRCC1, YAP1, ZFP36, ZFP36L1, ZFP36L2, ZNF510, ZNF782, ZPR1

Gene set: ethnic
